Set: CL34
Species: Homo sapiens
Database: Harmonizome dataset CCLE Cell Line Gene CNV Profiles
Description: cell line derived from large_intestine (Cancer Cell Line Encyclopedia)
Set type: cell line
Association: gene-cell line associations by copy number variation of gene across cell lines
Measurement: copy number variation by microarray

High copy number (6):
OR1D2, SCN2A, KLF5, ERG, MIR511, MRC1

Low copy number (194):
CNTNAP4, MIR548O2, MIR4253, MACROD2-AS1, AGBL4, SPINT4, GMDS, ACTN2, SNX29P1, CPQ, KAAG1, MRS2, ALDH5A1, HDGFL1, NRSN1, H3C8, H2BC10, H4C7, H4C6, H2BC9, H3C7, ACOT13, TDP2, C6orf62, H2AC2P,
H2AC4, SLC17A4, SLC17A1, H3C2, SLC17A2, H4C2, SLC17A3, TRIM38, H3C1, H1-1, H4C1, PRL, NBAT1, SOX4, ID4, EPHB2, H4C8, GMNN, RIPOR2, KIAA0319, H1-2, H2BC1, CMAHP, H2AC1, SCGN,
RBSN, TMEM52B, RNF182, NOL7, RANBP9, SIRT5, TBC1D7, LOC100130357, ERVFRD-1, SMIM13, H1-6, H4C3, H1-3, HFE, CASC2, NHLRC1, TPMT, CD24, TRPS1, CD83, MCUR1, ELOVL2, TMEM14B, TMEM170B, MAK,
H3C6, IMMP2L, RNF144B, NRN1, MIR548A1, RBM24, SCARNA27, EEF1E1, EEF1E1-BLOC1S5, BLOC1S5, PIP5K1P1, KDM1B, KIF13A, DEK, SOS1, HULC, SLC35B3, TMEM14C, GFOD1, DUSP22, METTL15, H2AC6, H2BC4, H2AC8, H2BC8,
GPLD1, FAM8A1, NUP153, PSG1, PPP1R3G, MIR3691, SNRNP48, SSR1, TXNDC5, EDN1, MIR4639, MYLIP, TFAP2A-AS1, TFAP2A, LINC00518, MIR5689, BMP6, PAK1IP1, FAM217A, FAM50B, PSG11, RIOK1, RREB1, CAGE1, H2BC6,
H4C4, DSP, H3C4, H2BC7, H4C5, H2AC7, PSG10P, PSG7, RPP40, PSG6, GMPR, H1-4, ECI2, PRP4K, GCM2, LY86, LOC100289650, HIVEP1, H2BC5, CDYL, TUBB2B, LINC01011, LOC100507194, TUBB2A, NQO2,
HTATSF1P2, ADTRP, BPHL, RIPK1, FOXC1, H2BC3, H3C3, TEX56P, IRF4, DTNBP1, OSBPL10, CAP2, MIR4645, SERPINB9, SERPINB9P1, SERPINB6, HUS1B, LOC100506207, MIR1284, FOXQ1, FOXF2, ELOVL2-AS1, C6orf52, SYCP2L, SERPINB1,
BICD1, E2F3, LY86-AS1, LYRM4, PXDC1, GCNT2, F13A1, WRNIP1, LINC01600, MBOAT1, NEDD9, EXOC2, PHACTR1, RIMS1, GMDS-DT, EXOC4, FAM221A, LOC285768, JARID2
